Set: regulation of mitotic nuclear division
Species: Homo sapiens
Database: Harmonizome dataset GO Biological Process Annotations 2015
Link: http://amigo.geneontology.org/amigo/term/GO:0007088
Set type: biological process

Genes (123):
- BMP7 (bone morphogenetic protein 7)
- VPS4B (vacuolar protein sorting 4 homolog B)
- ANAPC11 (anaphase promoting complex subunit 11)
- RGCC (regulator of cell cycle)
- CDC20 (cell division cycle 20)
- TEX14 (testis expressed 14, intercellular bridge forming factor)
- IGF1R (insulin like growth factor 1 receptor)
- ANAPC7 (anaphase promoting complex subunit 7)
- PDGFRB (platelet derived growth factor receptor beta)
- BECN1 (beclin 1)
- SH2B1 (SH2B adaptor protein 1)
- IGF2 (insulin like growth factor 2)
- RCC1 (regulator of chromosome condensation 1)
- CD28 (CD28 molecule)
- BMP4 (bone morphogenetic protein 4)
- EDN1 (endothelin 1)
- OBSL1 (obscurin like cytoskeletal adaptor 1)
- CDC25C (cell division cycle 25C)
- L3MBTL1 (L3MBTL histone methyl-lysine binding protein 1)
- AURKA (aurora kinase A)
- NEK6 (NIMA related kinase 6)
- CDK13 (cyclin dependent kinase 13)
- BUB1 (BUB1 mitotic checkpoint serine/threonine kinase)
- INSR (insulin receptor)
- AURKAIP1 (aurora kinase A interacting protein 1)
- CDC16 (cell division cycle 16)
- PRMT5 (protein arginine methyltransferase 5)
- KNTC1 (kinetochore associated 1)
- FGFR2 (fibroblast growth factor receptor 2)
- TOM1L1 (target of myb1 like 1 membrane trafficking protein)
- CDC6 (cell division cycle 6)
- CHMP5 (charged multivesicular body protein 5)
- BUB1B (BUB1 mitotic checkpoint serine/threonine kinase B)
- EDN3 (endothelin 3)
- KLHL22 (kelch like family member 22)
- CDC26 (cell division cycle 26)
- EPGN (epithelial mitogen)
- CHMP4B (charged multivesicular body protein 4B)
- CDC42 (cell division cycle 42)
- DRD3 (dopamine receptor D3)
- CHEK1 (checkpoint kinase 1)
- MTBP (MDM2 binding protein)
- ESPL1 (extra spindle pole bodies like 1, separase)
- PDXP (pyridoxal phosphatase)
- PKMYT1 (protein kinase, membrane associated tyrosine/threonine 1)
- CHMP2A (charged multivesicular body protein 2A)
- TPR (translocated promoter region, nuclear basket protein)
- TNF (tumor necrosis factor)
- NSMCE2 (NSE2 SUMO ligase component of SMC5/6 complex)
- EGF (epidermal growth factor)
- PLK1 (polo like kinase 1)
- IL1A (interleukin 1 alpha)
- BUB3 (BUB3 mitotic checkpoint protein)
- ZW10 (zw10 kinetochore protein)
- NPM2 (nucleophosmin/nucleoplasmin 2)
- STIL (STIL centriolar assembly protein)
- CHMP2B (charged multivesicular body protein 2B)
- ANAPC10 (anaphase promoting complex subunit 10)
- CHMP1A (charged multivesicular body protein 1A)
- DMRT1 (doublesex and mab-3 related transcription factor 1)
- FGFR3 (fibroblast growth factor receptor 3)
- RB1 (RB transcriptional corepressor 1)
- ANAPC2 (anaphase promoting complex subunit 2)
- EREG (epiregulin)
- PPP1R9B (protein phosphatase 1 regulatory subunit 9B)
- BORA (BORA aurora kinase A activator)
- NEK2 (NIMA related kinase 2)
- BTC (betacellulin)
- DAPK3 (death associated protein kinase 3)
- KIF11 (kinesin family member 11)
- MAD2L1BP (MAD2L1 binding protein)
- CSNK2A2 (casein kinase 2 alpha 2)
- UBE2C (ubiquitin conjugating enzyme E2 C)
- MAP9 (microtubule associated protein 9)
- CUL7 (cullin 7)
- NUSAP1 (nucleolar and spindle associated protein 1)
- SIRT2 (sirtuin 2)
- CAV2 (caveolin 2)
- TOM1L2 (target of myb1 like 2 membrane trafficking protein)
- PTEN (phosphatase and tensin homolog)
- CDC27 (cell division cycle 27)
- SMC5 (structural maintenance of chromosomes 5)
- CSNK2A1 (casein kinase 2 alpha 1)
- CUL3 (cullin 3)
- IL1B (interleukin 1 beta)
- ANAPC1 (anaphase promoting complex subunit 1)
- PDCD6IP (programmed cell death 6 interacting protein)
- KIF20B (kinesin family member 20B)
- CDC23 (cell division cycle 23)
- TGFA (transforming growth factor alpha)
- PIN1 (peptidylprolyl cis/trans isomerase, NIMA-interacting 1)
- LRP5 (LDL receptor related protein 5)
- INS (insulin)
- PSMG2 (proteasome assembly chaperone 2)
- DLGAP5 (DLG associated protein 5)
- FGF8 (fibroblast growth factor 8)
- ANAPC4 (anaphase promoting complex subunit 4)
- ZNF207 (zinc finger protein 207)
- ANLN (anillin, actin binding protein)
- PHIP (PHIP subunit of CUL4-Ring ligase complex)
- MAD1L1 (mitotic arrest deficient 1 like 1)
- MAD2L2 (mitotic arrest deficient 2 like 2)
- TGFB1 (transforming growth factor beta 1)
- UBE2E1 (ubiquitin conjugating enzyme E2 E1)
- UBE2D1 (ubiquitin conjugating enzyme E2 D1)
- NME6 (NME/NM23 nucleoside diphosphate kinase 6)
- TTK (TTK protein kinase)
- IGF1 (insulin like growth factor 1)
- FBXO5 (F-box protein 5)
- CCDC8 (coiled-coil domain containing 8 subunit of 3M complex)
- APC (APC regulator of Wnt signaling pathway)
- CUL9 (cullin 9)
- PDGFB (platelet derived growth factor subunit B)
- MAD2L1 (mitotic arrest deficient 2 like 1)
- CHMP4C (charged multivesicular body protein 4C)
- CHMP1B (charged multivesicular body protein 1B)
- CIT (citron rho-interacting serine/threonine kinase)
- ANAPC5 (anaphase promoting complex subunit 5)
- CENPE (centromere protein E)
- NEUROG1 (neurogenin 1)
- CENPF (centromere protein F)
- HOXA13 (homeobox A13)
- ATM (ATM serine/threonine kinase)
